Organism: Danio rerio
Source: Gene Ontology annotations
Aspect: cellular component
Evidence codes: IEA electronic annotation

Genes annotated directly (2):
- snrpd2 (small nuclear ribonucleoprotein D2 polypeptide): part of, IEA
- snrpb2 (small nuclear ribonucleoprotein polypeptide B2): part of, IEA

Further genes annotated to more specific terms (23):
cfap410, lsm3, lsm6, lsm7, lsm8, luc7l, prpf18, prpf31, prpf39, prpf6, prpf8, rbmx2, sart3, sf3b1, sf3b3, sf3b4, si:ch211-114c17.1, si:dkeyp-104f11.2, snrpa1, snrpc, snrpe, snrpg, tssc4

GO term: spliceosomal snRNP complex
A small ribonucleoprotein complex involved in formation of the spliceosome.
Identifier: GO:0097525
Parent terms: is a small nuclear ribonucleoprotein complex
Child terms with annotated genes: U5 snRNP (5); U1 snRNP (8); U2 snRNP (7); U4 snRNP (3); U6 snRNP (4); U4atac snRNP (1); U6atac snRNP (1); U4/U6 snRNP (1); spliceosomal tri-snRNP complex (10)
